Organism: Homo sapiens
Source: TransmiR v3, ChIP-seq

Level 1: binding at a predicted promoter (20):
hsa-mir-12136, hsa-mir-149, hsa-mir-3132, hsa-mir-3179-1, hsa-mir-3179-2, hsa-mir-3179-3, hsa-mir-3179-4, hsa-mir-3188, hsa-mir-3680-1, hsa-mir-3686, hsa-mir-4435-1, hsa-mir-4758, hsa-mir-4759, hsa-mir-4999, hsa-mir-5583-2, hsa-mir-580, hsa-mir-6127, hsa-mir-6859-2, hsa-mir-7855, hsa-mir-924

Level 2: binding at a promoter supported by high-throughput data (2):
hsa-mir-3158-1 hsa-mir-4485

Transcription factor: MYOG (myogenin)
